Organism: Homo sapiens
Source: Rat Genome Database Pathway Ontology annotations
Evidence codes: IEA electronic annotation

Genes annotated directly: IEA from KEGG (73):
ABL1, AKT1, AKT2, AKT3, ARAF, BAD, BCL2L1, BCR, BRAF, CBL, CBLB, CBLC, CCND1, CDK4, CDK6, CDKN1A, CDKN1B, CDKN2A, CHUK, CRK, CRKL, CTBP1, CTBP2, E2F1, E2F2,
E2F3, GAB2, GRB2, HDAC1, HDAC2, HRAS, IKBKB, IKBKG, KRAS, MAP2K1, MAP2K2, MAPK1, MAPK3, MDM2, MECOM, MYC, NFKB1, NFKBIA, NRAS, PIK3CA, PIK3CB, PIK3CD, PIK3CG, PIK3R1, PIK3R2,
PIK3R3, PIK3R5, PTPN11, RAF1, RB1, RELA, RUNX1, SHC1, SHC2, SHC3, SHC4, SMAD3, SMAD4, SOS1, SOS2, STAT5A, STAT5B, TGFB1, TGFB2, TGFB3, TGFBR1, TGFBR2, TP53

Pathway: chronic myeloid leukemia pathway
Chronic myeloid leukemia, a slowly progressing condition, is a type of leukemia where too many white blood cells are made in the bone marrow.
Identifier: PW:0000710
Parent terms: is a myeloid leukemia pathway
